Organism: Homo sapiens
Source: MSigDB 2026.2.Hs, GO biological process

Members (98):
MIR135B, TPM1, NR4A3, PLAT, MEF2C, CORO1B, NRP1, MIR302C, SLIT2, MIR218-1, MIR221, VTN, MIR223, ITGB1BP1, MDM2, LRP1, DDR2, NDRG4, MDK, TERT, PDGFRB, ANXA1, LPAR1, PDGFB, MIR143,
CCN4, ITGA2, ACE, MIR140, DOCK4, MIR1298, PRNP, SORL1, PDGFA, MIR34A, GSTP1, MIR499A, MIR20A, MEGF10, PPARD, MIR503, BMP4, DDIT3, MIR362, FOXO4, NFE2L2, CCL5, CCN3, IGFBP3, PLAU,
MIR214, POSTN, MIRLET7B, ROCK1, MIR21, TCP11L2, AAMP, AKIRIN1, PAK1, MIR638, HAS2, PARVA, AIF1, XBP1, MIR146A, TRIB1, MIR448, S100A11, PTPN1, MIR665, MIR424, MIR137, SERPINE1, SIX1, MAP3K7,
CRK, ADAMTS1, FGF9, BMPR1A, MYOCD, ITGB3, THBS4, SSH1, ADIPOQ, MIR182, DOCK7, FAT1, DOCK5, MIR451A, IGF1, DDR1, MSTN, PDGFD, TACR1, MIR15A, PRKG1, IGFBP5, MIR26A1

Gene list: GOBP_MUSCLE_CELL_MIGRATION
muscle cell migration
Exact source: GO:0014812
